P00054 Toll receptor signaling pathway
Mus musculus, miEAA, miRWalk Pathways mature

microRNAs (27):
mmu-let-7e, mmu-let-7e-5p, mmu-miR-101a-3p, mmu-miR-106b-5p, mmu-miR-122-5p, mmu-miR-124-3p, mmu-miR-136-5p, mmu-miR-141-3p, mmu-miR-143-3p, mmu-miR-146a-5p, mmu-miR-149-5p, mmu-miR-15a-5p, mmu-miR-16-5p, mmu-miR-17-5p, mmu-miR-181a-5p, mmu-miR-199a-3p, mmu-miR-19b-3p, mmu-miR-200b-3p, mmu-miR-200c-3p, mmu-miR-20a-5p, mmu-miR-26a-5p, mmu-miR-30e-5p, mmu-miR-324-3p, mmu-miR-340-5p, mmu-miR-34b-5p,
mmu-miR-425-5p, mmu-miR-758-3p
